GAD Gene-Disease Associations
Organism: Homo sapiens
Source: Harmonizome
Gene-disease associations curated from genetic association studies

## carcinoma, squamous cell; head and neck neoplasms; laryngeal neoplasm; laryngeal neoplasms; mouth neoplasms; pharyngeal neoplasms; squamous cell carcinoma
disease cluster belonging to disease group cancer (Genetic Association Database)
Genes: CYP1A1, CYP2A13, GSTM1, GSTP1, GSTT1

## cardiac autonomic responsiveness
disease cluster belonging to disease group cardiovascular (Genetic Association Database)
Genes: ADRA2B

## congenital adrenal hyperplasia
A steroid inherited metabolic disorder that is characterized by adrenal insufficiency and variable degrees of hyper or hypo androgeny manifestations resulting from steroidogenic enzyme deficiency. (Human Disease Ontology, DOID_0050811)
Genes: CYP21A1P, CYP21A2

## cockayne syndrome; dna damage
disease cluster belonging to disease group unknown (Genetic Association Database)
Genes: ERCC6, ERCC8

## colorectal neoplasms; diarrhea; neutropenia
disease cluster belonging to disease group cancer (Genetic Association Database)
Genes: UGT1A1

## h-ras allele loss
disease cluster belonging to disease group cancer (Genetic Association Database)
Genes: HRAS

## aggressive periodontitis; chronic periodontitis
disease cluster belonging to disease group immune (Genetic Association Database)
Genes: LTF

## burns; shock, septic
disease cluster belonging to disease group unknown (Genetic Association Database)
Genes: CD14, IL1B, IL6, TLR4, TNF

## muscular disorders, atrophic
Genes: AR

## coronary artery disease.
An artery disease that is characterized by plaque building up along the inner walls of the arteries of the heart resulting in a narrowing of the arteries and a reduced blood supply to the cardiac muscles. (Human Disease Ontology, DOID_3393)
Genes: PON1

## insulin-like growth factor i
disease cluster belonging to disease group metabolic (Genetic Association Database)
Genes: CYBC1, FOXO3, KIRREL3, SPOCK2

## carcinoma, squamous cell; head and neck neoplasms; neoplasms, second primary; squamous cell carcinoma
disease cluster belonging to disease group cancer (Genetic Association Database)
Genes: FAS, FASLG, TP53

## obesity- associated hypertension ???????
disease cluster belonging to disease group metabolic (Genetic Association Database)
Genes: TNF

## cardiovascular diseases; coronary artery disease; syndrome
disease cluster belonging to disease group cardiovascular (Genetic Association Database)
Genes: MTHFR

## esophageal cancer; barrett esophagus; gastroesophageal reflux disease
disease cluster belonging to disease group cancer (Genetic Association Database)
Genes: CCND1

## cholesterol, hdl; lipoproteins
disease cluster belonging to disease group metabolic (Genetic Association Database)
Genes: PON1

## neoplasms; thrombophilia; thrombosis
disease cluster belonging to disease group cancer (Genetic Association Database)
Genes: F2, F5, PROZ

## precursor cell lymphoblastic leukemia-lymphoma; recurrence
disease cluster belonging to disease group cancer (Genetic Association Database)
Genes: GGH, MTHFR, NOS3, VEGFA

## short-term response to haloperidol treatment
disease cluster belonging to disease group other (Genetic Association Database)
Genes: DRD2

## postheparin plasma lipase activities body fat and plasma lipid and lipoprotein concentrations
disease cluster belonging to disease group other (Genetic Association Database)
Genes: LPL

## glycogen storage disease type iiia
disease cluster belonging to disease group metabolic (Genetic Association Database)
Genes: AGL

## hearing disorders; hearing problem; syndrome
disease cluster belonging to disease group unknown (Genetic Association Database)
Genes: GJB2

## atherosclerosis, coronary; cholesterol, ldl
disease cluster belonging to disease group cardiovascular (Genetic Association Database)
Genes: PCSK9

## lipoprotein subclass profiles
disease cluster belonging to disease group metabolic (Genetic Association Database)
Genes: LIPC

## carcinoma, squamous cell; head and neck neoplasms; papillomavirus infections; squamous cell carcinoma
disease cluster belonging to disease group cancer (Genetic Association Database)
Genes: TP53

## laryngeal neoplasm; laryngeal neoplasms; neoplasms, second primary; neoplasms, squamous cell
disease cluster belonging to disease group cancer (Genetic Association Database)
Genes: AHR

## schizophrenia; alcoholism; bipolar disorder
disease cluster belonging to disease group psych (Genetic Association Database)
Genes: CARTPT

## primary lung adenocarcinomas
disease cluster belonging to disease group cancer (Genetic Association Database)
Genes: EGFR, KRAS

## complete hearing loss; deafness
disease cluster belonging to disease group unknown (Genetic Association Database)
Genes: GJB2, GJB3, GJB6, NR4A2, SLC26A4, TMIE

## lung cancer; esophageal cancer; stomach cancer
disease cluster belonging to disease group cancer (Genetic Association Database)
Genes: MMP7

